Transcription factor: LHX8 (LIM homeobox 8)
Species: Homo sapiens
Database: ChEA3 tissue library, colon
Content: genes co-expressed with the factor in samples of this tissue

Co-expressed genes (300):
EIF4A1P6 KRT17P5 POTEG AIFM1P1 RPSAP62 RPL7P5 RP11-126F18.2 CELA2A HADHAP1 RP11-63P12.2 SLC25A3P2 RPL7P24 RPS7P6 DSTNP5 SEC13P1 RP11-874G11.1 TPRKBP1 BRIX1P1 TVP23CP2 CYCSP1 RPL7P22 AC093716.1 CTD-2315A10.1 RP11-44N17.1 RPL32P9
KRTAP4-1 RPL7P57 PPIAP21 RPS18P6 OR1AB1P RPL31P61 BMS1P15 RPL21P135 RP1-228P16.7 AC007016.3 GDI2P1 KRT18P33 GAPDHP37 RP11-358N4.6 RP11-4M23.4 CTAGE13P SLC25A5P4 RP11-428G5.7 AC104978.1 RP11-444B24.2 RP11-179H18.5 CYCSP4 PABPC1P11 SDR16C6P KLB
AC013404.1 CTD-2302E22.1 RP5-1097F14.1 CTD-2312P21.1 HMGN2P23 GYG1P3 PSMA2P2 OR13C3 HARBI1 EEF1GP7 HIGD1AP14 RP11-407P15.2 EIF1P2 BMS1P16 MTND5P17 RPS6P7 RP11-83M16.1 RP1-107N3.2 CTD-3214H19.12 RP11-371E8.2 RP11-10F11.2 PRR13P7 RP11-96J19.1 RPL31P50 RP4-631H13.5
RP5-1107A17.2 DSTNP4 RPS4XP23 AC004069.1 RP11-339A11.1 RP11-157L10.1 RPL7AP38 RP11-61F5.1 RP1-169I5.4 RPSAP32 SLC25A5P9 AC073135.2 H2AC2P AC008427.2 RP11-44N12.4 H2AZP5 C11orf98P1 GAPDHP25 TUBAP4 RP11-188I24.1 CTC-559E9.9 ZNF679 RBMXP1 RP11-123J14.1 OR10J5
RP4-612C19.1 BDP1P COX6CP16 RPS15AP5 RP13-383K5.4 RP11-655B23.1 RP11-496H15.2 RP11-328J14.2 RP11-165H4.2 TPT1P14 CENPUP1 AC073987.2 HMGN2P32 BUD31P2 SLC6A11 IGLV7-35 RP11-114F3.2 H2AZP1 RPS20P24 RP11-305L7.5 AC096775.2 LAMTOR5P1 RP11-7G12.1 AF238380.8 SPANXN4
AC104308.2 BUB3P1 CTC-209L16.1 KRT17P8 H2AZP3 RP11-71H17.1 NPM1P30 RP11-159H22.1 AC069154.4 EIF4A1P4 NDUFB4P12 HLA-T AC007386.3 RP11-347C18.1 GAPDHP76 SEPTIN14P1 OR1I1 RP11-752P2.2 CTD-3131K8.1 CTB-47B11.1 OR4A45P CTD-2235C13.1 RP11-618I10.4 ZIK1P1 RP11-687F6.4
RP11-111G20.3 RP1-290I10.2 RPL36P16 RPL18AP16 RP4-785G19.2 RP6-159A1.2 RPL7P16 RPS27AP1 RP11-382N13.1 RP11-118D22.3 CTD-2122P11.1 TXNDC2 RP11-173A6.2 ATF4P3 SELENOWP1 NTMT2 RPL34P1 PDILT CTAGE1 SYCP1 CYCSP39 MFAP1P1 ANKRD45 RPL6P25 RPL21P28
RP11-85G20.1 HNRNPA1P45 RP11-703P11.1 SDHDP2 TRBV5-5 CTC-479C5.6 DPP3P2 SRARP AC005480.1 RP11-402J7.2 OR5AM1P HMGN2P24 AOX2P RPEL1 PKD2L1 P2RY4 BP-21201H5.1 RP13-580B18.1 SLC7A10 RP11-690D19.1 RP11-766H1.1 RP11-666A1.7 HNRNPA1P34 RP11-23J18.1 RP11-48B3.2
RP11-795H16.2 IGLVIV-59 RPL26P34 RPS15AP40 SNRPCP4 UGT2A3P7 CTD-2267D19.4 HNRNPA1P3 PSMD4P1 IFNA14 NDUFB10P1 TECRP2 RPL36AP51 RP11-21G15.1 TMPRSS7 RPL30P14 AMY1A KLF18 ANKRD20A9P RP11-416L21.2 MED6P1 RPL5P35 OOSP1P1 TRAV13-1 RPL23AP85
RPS15AP17 RP11-57C13.5 RP11-55K22.2 OR5W2 PCBP3 GADL1 RP11-509P12.1 WDR87 RPL23AP22 HNRNPA1P57 RPL36AP21 HNRNPA1P74 RPS27P20 HMGN2P31 RPL29P22 PRSS3P1 RP4-570O12.2 RP11-546B8.1 CERS3 BCAS2P2 GAPDHP24 ACER1 RP11-769N22.2 GAPDHP44 VWA5B1
RPH3A AC013429.4 ST13P13 AC104076.2 RP13-213K19.1 GABRR1 RPL23AP16 RPS4XP20 FAM86B2 RP11-448N11.2 ST13P15 AP000721.4 RP11-545M17.3 HNRNPA1P20 RPL7P17 CD24P4 RPL19P13 ATP5MFP6 RP11-480N24.4 RPL13AP2 RP11-2H8.4 RP11-545M17.2 RP4-764D2.1 RPL23AP61 RP11-114F3.5
RP11-510I21.1 IGHVII-20-3 RPL21P8 RPL35AP31 RP3-492P14.2 LCE3D RPL21P116 RPL23AP49 AC107983.4 GAPDHP39 TRMT112P7 RPL23AP35 RPL7P41 NDUFB4P2 RPL12P8 CNTNAP4 PPIAL4F RP11-433O3.1 RPL7P54 RPL23AP28 LPO RP13-926M18.1 RP11-573G6.2 RP11-6C10.1 OR2V1
